melanin biosynthetic process from tyrosine
Rattus norvegicus, Gene Ontology annotations

The chemical reactions and pathways resulting in the formation of melanin from other compounds, including tyrosine.

Identifier: GO:0006583
Synonyms: melanin anabolism from tyrosine; melanin formation from tyrosine; melanin synthesis from tyrosine
Parent terms: is a melanin biosynthetic process
Aspect: biological process
Evidence codes: IBA biological aspect of ancestor; IEA electronic annotation; ISO sequence orthology

Genes annotated directly (3):
- Oca2 (OCA2 melanosomal transmembrane protein): involved in, IEA; ISO
- Slc45a2 (solute carrier family 45, member 2): involved in, IBA; IEA; ISO
- Dct (dopachrome tautomerase): involved in, IBA; IEA; ISO
